X-linked distal spinal muscular atrophy 3
Homo sapiens, Rat Genome Database disease ontology annotations

A spinal muscular atrophy characterized by slowly progressive atrophy and weakness of distal muscles of hands and feet with absence of cognitive, pyramidal, or sensory impairment that has material basis in homozygous or hemizygous mutation in ATP7A on Xq21.1.

Identifier: DOID:0111196
Synonyms: ATP7A-related distal motor neuropathy; DSMAX; HMNX; SMAX3; X-linked dHMN3; X-linked distal hereditary motor neuronopathy
Parent terms: is a X-linked recessive disease; is a spinal muscular atrophy
Evidence codes: EXP inferred from experiment; IAGP association of genotype and phenotype; ISO sequence orthology; ISS sequence or structural similarity

Genes annotated directly (1):
- ATP7A (ATPase copper transporting alpha): EXP from CTD; IAGP from OMIM; IAGP from ClinVar PMID:10570920; 12 more
